Transcription factor: ZNF549 (zinc finger protein 549)
Species: Homo sapiens
Database: ChEA3 tissue library, endocrine glands
Content: genes co-expressed with the factor in samples of this tissue

Co-expressed genes (300):
POMK A2ML1 MTFMT RP11-1348G14.1 CEACAM5 EFCAB11 LRRC10 NXNL2 ZNF85 ELMOD1 EEF1AKMT3 TDRD12 CTD-2206N4.4 ZNF780B SCN2B KCNJ6 RPL7AP14 XRRA1 KATNBL1 SLC12A3 CH17-60O17.11 IGHVII-44-2D KIR3DX1 RP11-613M5.2 CAPN12
RPS6P20 RPL21P18 ZNF788P ACAA2 MS4A2 PPIL4 ZNF766 BPIFB1 RPS3AP46 CEP44 SEC61G NIBAN3 RP4-775C13.1 AL353662.1 CSMD1 ARRB1 TREX1 ATRIP ZNF835 CCDC15 RASGRP4 MX2 THEMIS RP5-859M6.1 ZNF699
ODAD1 HOATZ RP11-713H12.1 UGT1A4 KLK2 DDX19A SERPINB13 ASMT PTPN2 TBP AC006499.6 ZNF90P3 CYP4F30P OR4L1 MTND2P31 RP5-1121H13.1 KARS1P3 KIRREL2 CDKL4 TRAPPC4 MTCO1P11 GTF2H2B DAND5 AP006285.1 AP006285.2
LRRC36 VENTXP4 CHAD TOX3 ZMYM5 GP5 NAT16 RP11-577H5.5 KARS1 RP11-343C2.9 SKIDA1 RP11-407P2.1 TFAP4 BNIPL LINC02210 TRPV3 ZNF528 ZCCHC17 SLC6A14 SRPK3 ZFP64 KRT26 LSM6 PMP2 MED14
CASK UPK3BL1 VIPR2 PCYT1B RHOXF2B HMGB1P8 ARID3B ZNF208 CCDC171 ADRA1A CTD-3088G3.8 POMP RP5-1063M23.3 AC012454.4 FBXL18 CHST6 BRICD5 HNRNPA1P3 VNN2 RP11-452N17.1 MED28 TTC7B CFHR1 FRG2C COX17
TP53AIP1 ZNHIT3 ZNF362 MAP1LC3B2 KCNK6 TMEM266 CCDC30 LMX1B CNOT11 DNASE1 ZNF200 CCDC170 AL645728.1 ODAD3 ZNF254 MAPKAPK5 PCDHGA6 MAB21L3 PPP5D1P COMMD1 AKR1B10 CTD-2014B16.2 ZNF283 SKA1 PKD1L2
KBTBD2 NRDE2 SSTR2 CYP2B7P CTB-50L17.14 FPR2 CCDC51 GUSBP1 LDHC SNRPG COG8 B3GALT1 TMEM134 BNIP3P28 RP11-453N18.1 TMEM91 RP11-705C15.2 ZNF681 ALG11 C11orf98 PPP3CA RIC8B ASPA CLEC18A CLCN2
AGBL3 C19orf25 RAB3A TCAF2 AL356289.1 RP11-23J18.1 GTPBP8 TMEM105 UBE2Q2P1 CLPX CRABP2 SMAD5 CNOT7P1 ASAH2B AC016582.2 ANKDD1A CCNDBP1 ZNF561 THAP6 HNRNPA1P17 CATSPER2 METTL6 FBXW4P1 RHBG EEF1GP8
CXXC4 ZDHHC8BP MKRN3 PDCD6IPP2 CLXN UGT3A1 SLC25A38 SYN3 SERPINI2 MCPH1 NELL1 AC073464.4 RP11-232D9.2 GXYLT1P2 FCHO1 RP11-815J4.5 XTBD1P1 NCDN ENTR1P2 ZNF558 HIGD1AP1 SMPD3 RNF141 TLCD4-RWDD3 RBP5
TMEM106A MTATP6P2 CPT2 RND1 NDEL1 ACTG1P11 ACTG1P2 BRD7P2 AC005019.2 RASSF1 CFL1P2 CCL23 PGA3 ORM2 EEF1A1P4 CSNK1A1L KLF2P4 PCDHB1 HOXB8 CCNI2 CCT6P2 MYORG PIWIL3 ENKUR TBX4
ACVR2A ZNF568 PARP15 POP4 RP11-310N16.1 CHST12 NDUFV3 ZNF577 EIF5AP2 CAPN13 MFN1 ZNF585B ZKSCAN1 ZNF257 CASP10 KCP RP11-96L14.7 AC090498.1 ZSCAN10 GALNT13 RPL8P2 GRK7 TBR1 RP11-730A19.5 KRABD5
CROCCP2 C2CD3 LAX1 KRABD4 ZIK1P1 AC022210.2 SERTAD3 BEST1 FAM124A TMEM185A ANKRD45 ZNF710 CXCR2 RP11-483G21.3 NPHP1 RPL23AP43 AC005154.7 MTCO3P13 SLC11A1 GSTA9P DCAF4L1 SLC35A5 CYC1 DEPDC4 RP11-302B13.5
